microRNA set: MIR408
Organism: Arabidopsis thaliana
Source: miEAA, miRBase Family precursor

microRNAs (1):
- ath-MIR408
